Organism: Homo sapiens
Source: Gene Ontology annotations
Aspect: biological process
Evidence codes: IBA biological aspect of ancestor; IC inferred by curator; IDA direct assay; IEA electronic annotation; NAS non-traceable author statement; TAS traceable author statement

Genes annotated directly (12):
- PLAU (plasminogen activator, urokinase): involved in, NAS PMID:8508955
- THBD (thrombomodulin): involved in, TAS PMID:17379830
- THBS1 (thrombospondin 1): involved in, IDA PMID:6438154
- PLAT (plasminogen activator, tissue type): involved in, NAS PMID:8508955
- F2 (coagulation factor II, thrombin): involved in, TAS PMID:17379830
- HRG (histidine rich glycoprotein): involved in, IBA
- APOH (apolipoprotein H): involved in, IDA PMID:14726399
- VTN (vitronectin): involved in, NAS PMID:1695900
- SERPINF2 (serpin family F member 2): involved in, IDA PMID:134998; IEA
- PLG (plasminogen): involved in, IDA PMID:14726399
- SERPINE1 (serpin family E member 1): involved in, NAS PMID:1695900; IDA PMID:2503541; NAS PMID:8508955
- USF1 (upstream transcription factor 1): involved in, IC PMID:18234320

Complexes and other annotated entities (3):
- Vitronectin-PAI-1 complex: involved in, NAS PMID:1695900
- uPA-PAI-1 complex: involved in, NAS PMID:8508955
- tPA-PAI-1 complex: involved in, NAS PMID:8508955

GO term: negative regulation of fibrinolysis
Any process that stops, prevents, or reduces the frequency, rate or extent of fibrinolysis, an ongoing process that solubilizes fibrin, resulting in the removal of small blood clots.
Identifier: GO:0051918
Synonyms: down regulation of fibrinolysis; down-regulation of fibrinolysis; downregulation of fibrinolysis
Parent terms: is a positive regulation of blood coagulation; is a positive regulation of response to external stimulus; is a negative regulation of biological process; is a regulation of fibrinolysis
Regulates: negatively regulates fibrinolysis
